Organism: Homo sapiens
Source: DSigDB
Evidence: approved drug, PubChem bioassay activity

Targets (5):
- ABCB1 (ATP binding cassette subfamily B member 1)
- AR (androgen receptor): Ratio Potency (uM) 0.00842705 uM; Potency 0.0129 uM; Potency 0.0285 uM
- CFTR (CF transmembrane conductance regulator)
- NFE2L2 (NFE2 like bZIP transcription factor 2): Potency 0.058 uM; Potency 0.1458 uM
- NR3C1 (nuclear receptor subfamily 3 group C member 1): Ratio Potency (uM) 0.0299003 uM; Potency 0.0323 uM

Compound: medrysone
